Structure: ABplaaapa
Species: Caenorhabditis elegans
Database: WormBase anatomy annotations
Description: embryonic cell
Identifier: WBbt:0006680
Parent terms: is a embryonic cell

Genes expressed here (7):
- egl-18 (Putative transcription factor egl-18): WBPaper00004833
- elt-6 (Transcription factor elt-6): WBPaper00040986; WBPaper00004833
- hcp-3 (Histone H3-like centromeric protein hcp-3): uncertain, WBPaper00005281
- hlh-2 (Helix-loop-helix protein hlh-2): WBPaper00002826
- nhr-2 (Nuclear hormone receptor family member nhr-2): uncertain, WBPaper00002779
- pes-1 (Forkhead box protein pes-1): WBPaper00001926
- ten-1 (EGF-like domain-containing protein;Teneurin-1;Tox-GHH domain-containing protein): WBPaper00025239

Genes expressed here: WBPaper00040986 (37):
attf-2, C25D7.10, cdc-5L, ceh-16, ceh-21, ceh-41, cnd-1, dhhc-10, die-1, dpl-1, eef-1A.1, egl-27, egl-5, eor-1, F16B12.6, fkh-4, gadr-1, glp-1, hmg-1.2, lin-26, madf-10, myrf-2, nfyb-1, nhr-171, nhr-23,
nhr-25, nhr-49, pbrm-1, R144.3, saeg-2, sdz-28, sma-9, sup-37, swsn-7, T22C8.3, tbx-37, tbx-38
